# Intestinal perforation

Organism: Homo sapiens
Source: Human Phenotype Ontology gene annotations

A hole (perforation) in the wall of the intestine.

Genes with this phenotype in their diseases (6):
- B2M (beta-2-microglobulin): Variant ABeta2M amyloidosis (ORPHA:314652, occasional)
- C1R (complement C1r): Ehlers-Danlos syndrome, periodontal type 1 (OMIM:130080)
- POLG (DNA polymerase gamma, catalytic subunit): mitochondrial DNA depletion syndrome 1 (OMIM:603041)
- STAT3 (signal transducer and activator of transcription 3): hyper-IgE recurrent infection syndrome 1, autosomal dominant (OMIM:147060, 4/70)
- TNXB (tenascin XB): Classical-like Ehlers-Danlos syndrome type 1 (ORPHA:230839, occasional)
- TYMP (thymidine phosphorylase): mitochondrial DNA depletion syndrome 1 (OMIM:603041)

Further genes annotated to more specific terms (16):
ABCD1, SEMA3C, NRTN, GATA6, GDNF, ERBB2, ATP7A, EDN3, ERBB3, COL3A1, SEMA3D, RET, EDNRB, ECE1, SREBF1, SMO

Identifier: HP:0031368
Parent terms: is a Abnormal intestine morphology
Child terms with annotated genes: Colon perforation (16)
